Organism: Homo sapiens
Source: Harmonizome dataset CTD Gene-Chemical Interactions
Set type: chemical
Association: gene-chemical associations by manual literature curation
Measurement: association by literature curation

Genes (102):
CACNA1G, CYP1A1, GSTP1, PSMC6, MAPK1, ASMTL, IFNG, CBX3, TH, MAPT, CBL, ALB, NAT1, SOD1, CYCS, GSTM1, TSHB, HSF1, CDKN2A, VDAC1, CASP9, BCL2, BTBD1, IL6, RHOA,
VEGFA, HMOX2, IL1B, GPX1, BDNF, TPO, SOD2, MRAP2, PIK3R1, RACK1, KDR, NGF, ESR2, TRPC5, STAT3, NTRK1, MAPK8, WARS1, EGFR, CAT, CDC42, FLT1, TXNRD1, CNTF, PON1,
CCNA2, PGF, CASP7, NFE2L2, HOXB13, CFL1, RELA, MAP2, GPX4, MAPK3, SLC7A5, MPST, NQO1, GUSB, CBS, VIM, FGF2, CDKN1A, MAP2K4, CKB, NECAP1, NEFH, GSR, CSNK1E, FYN,
CCL2, VDAC2, GCLC, PDGFRA, SOCS3, RAC1, BAX, NOS2, RAF1, MET, ANP32A, IL4, GCLM, CCR2, HMOX1, GFAP, TP53, CASP3, S100B, CYP3A4, HSPD1, OGG1, SLC22A6, TXN, AKT1,
PRKAA1, APP

Gene set: Methylmercury Compounds
Link: http://ctdbase.org/detail.go?type=chem&acc=D008767
